succinate-CoA ligase (GDP-forming) activity
Arabidopsis thaliana, Gene Ontology annotations

Catalysis of the reaction: GTP + succinate + CoA = GDP + succinyl-CoA + phosphate.

Identifier: GO:0004776
Parent terms: is a succinate-CoA ligase activity
Aspect: molecular function
Evidence codes: IBA biological aspect of ancestor

Genes annotated directly (2):
- AT5G23250 (Succinyl-CoA ligase, alpha subunit): enables, IBA
- AT5G08300 (Succinyl-CoA ligase, alpha subunit): enables, IBA
